Mullegama-Klein-Martinez syndrome
Xenopus laevis, Alliance of Genome Resources disease annotations

A syndromic X-linked intellectual disability characterized by global developmental delay with impaired intellectual development and poor speech and commonly associated with ear abnormalities, hearing loss, and dysmorphic facial features that has material basis in heterozygous or hemizygous mutation in the STAG2 gene on chromosome Xq25.

Identifier: DOID:0111845
Synonyms: MKMS; NEDXCF; X-linked neurodevelopmental disorder with craniofacial abnormalities
Parent terms: is a syndromic X-linked intellectual disability; is a X-linked recessive disease; is a Craniofacial Abnormalities
Evidence codes: IEA electronic annotation

Associated genes (2):
- stag2.L (STAG2 cohesin complex component L homeolog): implicated via orthology, IEA based on STAG2 (Hsa)
- stag2.S (STAG2 cohesin complex component S homeolog): implicated via orthology, IEA based on STAG2 (Hsa)
